Structure: intestine (part 3 of 3)
Species: Danio rerio
Database: Alliance of Genome Resources curated wild-type expression
Description: Folded tube that has parts intestinal bulb, mid intestine and posterior intestine.  The intestine is where digestion and nutrient absorption occurs.
Identifier: ZFA:0001338
Parent terms: is a anatomical entity; is a cavitated compound organ; part of gut; part of pleuroperitoneal region
Child terms with annotated genes: posterior intestine (80); intestinal bulb (339); mid intestine (47); intestinal mucosa (90); intestine lumen (2); intestinal epithelial cell (4)
Aspect: zebrafish anatomy

Genes expressed here, continued:
- zeb1b: (Adult, RT-PCR) PMID:31983425
- mllt10: (Larval:Protruding-mouth, RNA in situ) PMID:21103407
- appa: (Adult, RT-PCR) PMID:22275008
- si:dkey-30c15.17: (Adult, RT-PCR) PMID:33662568
- ptger1b: (Adult, RT-PCR) PMID:22617193
- rnasel2: (Adult, RNA in situ) PMID:18852033
- fgfr4: (Larval:Day 6, RNA in situ) PMID:33675223
- alp3: (Larval:Days 7-13, RT-PCR) PMID:23091474; (Larval:Days 7-13, RNA in situ) PMID:23091474
- tgfb1a: (Adult, RT-PCR); (Adult, RT-PCR) PMID:39742930; 1 more
- hif1al: (Larval:Day 5, RNA in situ) PMID:25000307; (Adult, RT-PCR) PMID:26765566; 3 more
- ccr6a: (Adult, RT-PCR) PMID:19022503
- irf4b: (Adult, RT-PCR) PMID:25735871
- cbx8b: (Adult, RT-PCR) PMID:32230868
- slc2a10: (Adult, RT-PCR) PMID:19458281; (Adult, RT-PCR) PMID:21553381
- ugt5a2: (Adult, RT-PCR) PMID:24728488
- ugt2a3: (Adult, RT-PCR) PMID:24728488
- sars1: (Larval:Protruding-mouth, RNA in situ) PMID:34872004
- gjb1a: (Juvenile:Days 45-89, RT-PCR) PMID:24811980
- rigi: (Adult, RT-PCR) PMID:25265425
- rxraa: (Adult, RT-PCR) PMID:32064346
- pikfyve (phosphoinositide kinase, FYVE finger containing): (Adult, RT-PCR) PMID:18558518
- adgrf3a: (Adult, RT-PCR) PMID:25715737
- pth1r: (Adult, RT-PCR) PMID:25872007
- pafah1b1a: (Adult, RT-PCR) PMID:19657569
- ptgs1: (Larval:Day 4, RNA in situ) PMID:12011329
- gcgrb: (Adult, RT-PCR) PMID:26446275
- adgre5b.1: (Adult, RT-PCR) PMID:25715737
- rltgr: (Adult, RT-PCR) PMID:29044184; (Larval:Days 7-13, immunohistochemistry) PMID:29044184; 2 more
- sh3bgrl: (Larval:Day 5, RNA in situ) PMID:27233781; (Larval:Day 4, RNA in situ) PMID:27233781
- slco3a1a: (Adult, RT-PCR) PMID:19931635
- vtg4: (Adult, RT-PCR) PMID:22205629; (Adult, expression assay) PMID:29882000
- tmprss4a: (Adult, RT-PCR) PMID:21657981
- cd79a: (Adult, RT-PCR) PMID:28739882
- slc9a8: (Adult, RT-PCR) PMID:17913841
- kiss1: (Adult, RT-PCR) PMID:18045739; (Adult, RT-PCR) PMID:19084576
- mhc1zka: (Adult, RT-PCR) PMID:24287892
- smc2: (Larval:Day 4, RNA in situ) PMID:34572426; (Larval:Protruding-mouth, RNA in situ) PMID:34572426
- ptger4b: (Adult, RT-PCR) PMID:23770421
- gata6: (Pharyngula:Prim-15, RNA in situ) PMID:21857963; (Hatching:Long-pec, RNA in situ) PMID:28716076; 9 more
- gstt1b: (Adult, RT-PCR) PMID:25461745
- clcn7: (Adult, RT-PCR) PMID:26327813
- lpar1: (Adult, RT-PCR) PMID:18606866
- vegfaa: (Adult, RT-PCR) PMID:31983425
- epas1b: (Larval:Protruding-mouth, RNA in situ) PMID:27222589; (Larval:Protruding-mouth, RNA in situ) PMID:16997637; 5 more
- vtg6: (Adult, RT-PCR) PMID:22205629; (Adult, expression assay) PMID:29882000
- slc47a5: (Adult, RT-PCR) PMID:27357367
- adgre5b.2: (Adult, RT-PCR) PMID:25715737
- mlnr: (Adult, RT-PCR) PMID:23500008
- dntt: (Adult, RT-PCR) PMID:17701034
- bco1: (Adult, RT-PCR) PMID:22205629
- hprt1: (Adult, RT-PCR) PMID:17492136
- ackr4a: (Adult, RT-PCR) PMID:19022503
- esr2b: (Adult, RT-PCR) PMID:22205629; (Adult, RT-PCR) PMID:12021076
- mogat3a: (Larval:Day 6, RNA in situ) PMID:39510175
- cdk7: (Adult, RT-PCR) PMID:17287831
- adgrf6: (Adult, RT-PCR) PMID:38927252
- ccr12b.1: (Adult, RT-PCR) PMID:19022503
- adgrg11: (Adult, RT-PCR) PMID:25715737
- paqr8: (Juvenile:Days 45-89, RT-PCR) PMID:18957293; (Juvenile:Days 45-89, western) PMID:18957293
- tlr4ba: (Adult, RT-PCR) PMID:14687933; (Adult, RT-PCR) PMID:36075325
- ifng1: (Adult, RT-PCR) PMID:39742930; (Adult, RT-PCR) PMID:28666864
- tlr4bb: (Adult, RT-PCR) PMID:36075325
- rbfox1: (Adult, RT-PCR) PMID:26116573
- pparaa: (Larval:Protruding-mouth, RNA in situ) PMID:30358936; (Adult, RT-PCR) PMID:22205629
- ifit11: (Adult, RT-PCR) PMID:24950240
- ifi30a (IFI30 lysosomal thiol reductase a): (Adult, RT-PCR) PMID:22982335
- trpa1b: (Adult, RT-PCR) PMID:39587668
- cyp26b1: (Adult, RT-PCR) PMID:22205629
- cldn12: (Juvenile:Days 45-89, RT-PCR) PMID:30590163; (Juvenile:Days 30-44, RT-PCR) PMID:30590163
- hes1 (hes family bHLH transcription factor 1): (Larval:Protruding-mouth, RNA in situ) PMID:21687630; (Larval:Day 5, RT-PCR) PMID:35840681
- prf1.1: (Adult, RT-PCR) PMID:26087843
- col6a3: (Adult, RT-PCR) PMID:31882701
- gsdmea: (Adult, RT-PCR) PMID:31852739
- atf5a (activating transcription factor 5a): (Adult, RT-PCR) PMID:35226401
- slc48a1b: (Adult, RT-PCR) PMID:30248094
- irf1a: (Adult, RT-PCR) PMID:28373105; (Adult, RT-PCR) PMID:28479399
- vipas39 (VPS33B interacting protein, apical-basolateral polarity regulator, spe-39 homolog): (Larval:Day 5, RNA in situ) PMID:20190753
- rpl34: (Hatching:Long-pec, RNA in situ) PMID:23697888
- lygl1: (Adult, RT-PCR) PMID:36551460
- ago3a (argonaute RISC catalytic component 3a): (Adult, RT-PCR) PMID:21556854
- pinx1 (PIN2 (TERF1) interacting telomerase inhibitor 1): (Adult, RT-PCR) PMID:18583067; (Adult, northern) PMID:18583067
- hspa5 (heat shock protein family A (Hsp70) member 5): (Larval:Day 4, RNA in situ) PMID:31820776
- limk2: (Larval:Day 4, RNA in situ) PMID:17300993; (Hatching:Long-pec, RNA in situ) PMID:17300993
- pomt2: (Adult, RT-PCR) PMID:20466645
- apoa4b.1: (Larval:Day 4, RNA in situ) PMID:25633982; (Adult, RT-PCR) PMID:22205629; 2 more
- s1pr3b: (Adult, RT-PCR) PMID:23229546
- mtch2: (Adult, RT-PCR) PMID:27468124; (Hatching:Long-pec, RNA in situ) PMID:27468124; 1 more
- nitr12: (Adult, RT-PCR) PMID:20012603
- idh2: (Larval:Protruding-mouth, RNA in situ) PMID:24588364; (Hatching:Long-pec, RNA in situ) PMID:24588364; 4 more
- ucp3: (Adult, RT-PCR) PMID:21464954
- crabp1b: (Adult, RT-PCR) PMID:23458901
- cxcl8b.1: (Larval:Days 7-13, RT-PCR) PMID:24277695; (Larval:Days 21-29, RT-PCR) PMID:24277695; 4 more
- st6galnac3: (Adult, RT-PCR) PMID:30405127
- cldn15la: (Larval:Day 5, RT-PCR) PMID:35840681; (Hatching:Long-pec, RNA in situ) PMID:24504339
- eif4e2: (Hatching:Long-pec, RNA in situ) PMID:30902983
- nars1: (Hatching:Long-pec, RNA in situ) PMID:34872004; (Larval:Protruding-mouth, RNA in situ) PMID:34872004
- lyz: (Adult, RT-PCR) PMID:28479399; (Adult, RT-PCR) PMID:36551460; 3 more
- rpl9: (Hatching:Long-pec, RNA in situ) PMID:23697888
- mars1: (Hatching:Long-pec, RNA in situ) PMID:34872004; (Larval:Protruding-mouth, RNA in situ) PMID:34872004
- aimp1a: (Larval:Protruding-mouth, RNA in situ) PMID:34872004
- dgat1a: (Larval:Day 6, RNA in situ) PMID:39510175
- slc19a1: (Juvenile:Days 30-44, RT-PCR) PMID:38324257; (Adult, RT-PCR) PMID:38324257; 1 more
- bcl10: (Adult, RT-PCR) PMID:19699229
- cenpw (centromere protein W): (Adult, RT-PCR) PMID:21838932
- adgrd1: (Adult, RT-PCR) PMID:25715737
- terf1: (Adult, RT-PCR) PMID:28437249
- st3gal2: (Adult, RT-PCR) PMID:30405127; (Adult, RT-PCR) PMID:25534026
- adgrb2: (Adult, RT-PCR) PMID:25715737
- insrb: (Adult, RT-PCR) PMID:20138234
- ifit8: (Adult, RT-PCR) PMID:24950240
- cel.1: (Adult, RT-PCR) PMID:33662568
- eprs1: (Larval:Protruding-mouth, RNA in situ) PMID:34872004
- oxr1b: (Adult, RT-PCR) PMID:34111665
- tp53: (Adult, RT-PCR) PMID:12859970; (Larval:Days 7-13, RT-PCR) PMID:39883840; 6 more
- mych: (Larval:Protruding-mouth, RNA in situ) PMID:18446220
- grinaa: (Larval:Day 5, RNA in situ) PMID:31171717
- ddit3: (Larval:Day 5, RNA in situ) PMID:22609279
- stim2b: (Adult, RT-PCR) PMID:30889933
- pcsk5b: (Adult, RT-PCR) PMID:24178295
- tbp: (Adult, RT-PCR) PMID:17492136
- sox2: (Larval:Day 4, RNA in situ) PMID:17823612
- abcg2a: (Adult, RT-PCR) PMID:17932252
- sting1: (Adult, RT-PCR) PMID:32285982
- mcoln1b: (Adult, RT-PCR) PMID:23585356
- ambra1b: (Larval:Day 6, RNA in situ) PMID:23348054; (Larval:Day 4, RNA in situ) PMID:23348054; 1 more
- asah1b: (Adult, RNA-seq) PMID:34083748
- fabp10b: (Adult, RT-PCR) PMID:24299108; (Adult, RT-PCR) PMID:19843178
- ihha: (Larval:Protruding-mouth, RNA in situ) PMID:21925490
- sacs (sacsin molecular chaperone): (Adult, RT-PCR) PMID:23280630
- ftr12: (Adult, RT-PCR) PMID:28461211
- mhc1zea: (Adult, RT-PCR) PMID:24287892
- ace2: (Larval:Day 5, RNA in situ) PMID:34831364; (Adult, RT-PCR) PMID:40813900; 1 more
- st3gal1: (Adult, RT-PCR) PMID:25534026; (Adult, RT-PCR) PMID:30405127
- slc6a8: (Adult, RNA in situ) PMID:20409172
- m17: (Adult, RT-PCR) PMID:39742930; (Adult, RT-PCR) PMID:17307004
- dnmt3aa: (Larval:Day 4, RNA in situ) PMID:24509247; (Hatching:Long-pec, RNA in situ) PMID:24509247; 1 more
- ifit10: (Adult, RT-PCR) PMID:24950240
- c3a.4: (Adult, RT-PCR) PMID:24926798
- irx1b: (Larval:Day 5, RNA in situ) PMID:31450023
- tp63: (Adult, RT-PCR) PMID:12859970
- fabp2: (Hatching:Long-pec, RT-PCR) PMID:20925120; (Larval:Days 7-13, RT-PCR) PMID:27247950; 67 more
- insl5b: (Larval:Day 4, RNA in situ) PMID:29319231
- fbp1a: (Larval:Day 4, RNA in situ) PMID:28116036
- foxa1: (Larval:Day 4, RNA in situ) PMID:27222589; (Larval:Protruding-mouth, RNA in situ) PMID:27222589; 2 more
- kif6: (Adult, RT-PCR) PMID:25283277
- barx1: (Larval:Protruding-mouth, RNA in situ) PMID:17823612; (Larval:Day 4, RNA in situ) PMID:17823612
- gdf15: (Adult, RT-PCR) PMID:32289326
- adgra2: (Adult, RT-PCR) PMID:25715737
- pgr: (Adult, RT-PCR) PMID:19741205; (Adult, RT-PCR) PMID:19741208
- ccr9a: (Adult, RT-PCR) PMID:19022503
- tesmin: (Adult, RT-PCR) PMID:35293264
- bmp8a (bone morphogenetic protein 8a): (Adult, RT-PCR) PMID:33750893
- slc3a1: (Larval:Protruding-mouth, RNA in situ) PMID:34338990; (Larval:Day 5, RNA in situ) PMID:34338990
- zbtb16a: (Adult, RT-PCR) PMID:26719025; (Hatching:Long-pec, RNA in situ) PMID:26719025
- il2rgb: (Adult, RT-PCR) PMID:26590317
- igfbp1a: (Larval:Days 7-13, RT-PCR) PMID:29980668
- rpl23a: (Larval:Protruding-mouth, RNA in situ) PMID:23697888; (Hatching:Long-pec, RNA in situ) PMID:23697888
- slc4a4a: (Adult, RT-PCR) PMID:21123736; (Adult, RT-PCR) PMID:19625604
- rprma: (Larval:Protruding-mouth, RNA in situ) PMID:28562620
- fundc1: (Adult, RT-PCR) PMID:31827208
- gper1: (Adult, RT-PCR) PMID:19228597
- ifit13p: (Adult, RT-PCR) PMID:24950240
- fcer1gl: (Adult, RT-PCR) PMID:17719728
- neu3.3: (Adult, RT-PCR) PMID:30405127
- agpat2: (Juvenile:Days 45-89, RT-PCR) PMID:31950220
- tm4sf4: (Hatching:Long-pec, RNA in situ) PMID:21750032
- fads2: (Adult, RT-PCR) PMID:19615462
- vdrb: (Adult, RT-PCR) PMID:23029160; (Adult, RT-PCR) PMID:28514663; 1 more
- ifngr1: (Adult, RT-PCR) PMID:19577303
- trmu: (Larval:Day 5, RNA in situ) PMID:30137487
- aqp8a.2: (Larval:Protruding-mouth, RNA in situ) PMID:35880566; (Larval:Protruding-mouth, RNA in situ) PMID:27264560; 7 more
- rpl21: (Hatching:Long-pec, RNA in situ) PMID:23697888
- spx: (Adult, RT-PCR) PMID:23623870
- gata5: (Larval:Day 4, RNA in situ) PMID:17823612; (Hatching:Long-pec, RNA in situ) PMID:18234726
- s1pr4: (Adult, RT-PCR) PMID:23229546
- adgrg2a: (Adult, RT-PCR) PMID:25715737
- prdx1: (Larval:Day 5, RNA in situ) PMID:22046393
- tpp1: (Adult, RT-PCR) PMID:28437249
- sp2: (Adult, RT-PCR) PMID:19959469
- lef1 (lymphoid enhancer binding factor 1): (Larval:Protruding-mouth, RNA in situ) PMID:20850014
- slc9a2: (Adult, RT-PCR) PMID:17913841
- nlrp1: (Adult, RT-PCR) PMID:30150286
- gapdhs: (Adult, RT-PCR) PMID:17492136
- yap1: (Larval:Protruding-mouth, RNA in situ) PMID:29859190
- nitr9: (Adult, RT-PCR) PMID:23049557; (Adult, RT-PCR) PMID:20012603; 1 more
- pdgfrb: (Larval:Protruding-mouth, RNA in situ) PMID:28562620
- abcg2b: (Adult, RT-PCR) PMID:17932252
- abcc5: (Adult, RT-PCR) PMID:20869459; (Larval:Day 4, RNA in situ) PMID:20869459
- foxp4: (Larval:Day 5, RNA in situ) PMID:37452633
- sncb: (Adult, RT-PCR) PMID:19235732
- pparab: (Larval:Protruding-mouth, RNA in situ) PMID:30358936; (Adult, RT-PCR) PMID:22205629; 1 more
- ugt5b4: (Adult, RT-PCR) PMID:24728488
- adgrg3: (Adult, RT-PCR) PMID:25715737
- aldh2.1: (Larval:Protruding-mouth, RNA in situ) PMID:36477359; (Larval:Day 4, RNA in situ) PMID:36477359; 1 more
- egln1b: (Adult, RT-PCR) PMID:38492922
- hadh (hydroxyacyl-CoA dehydrogenase): (Juvenile:Days 45-89, RT-PCR) PMID:31950220
- nr3c1: (Adult, RT-PCR) PMID:21887296; (Adult, RT-PCR) PMID:18096659; 2 more
- tet1: (Adult, RT-PCR) PMID:24396069
- axin2: (Adult, RT-PCR) PMID:23471915
- orai1a: (Adult, RT-PCR) PMID:30889933
- tet3: (Adult, RT-PCR) PMID:24396069
- st8sia3 (ST8 alpha-N-acetyl-neuraminide alpha-2,8-sialyltransferase 3): (Adult, RT-PCR) PMID:18811928; (Adult, RT-PCR) PMID:30405127
- asip1: (Adult, RT-PCR) PMID:25469713
- eef1a1a: (Adult, RT-PCR) PMID:31950975
- gdnfa: (Hatching:Pec-fin, RNA in situ) PMID:18436202; (Pharyngula:Prim-25, RNA in situ) PMID:18436202; 1 more
- sgpp1b: (Adult, RT-PCR) PMID:23229546
- ch25hl1.2: (Adult, RT-PCR) PMID:28789986
- tlr18: (Adult, RT-PCR) PMID:14687933
- vars1: (Larval:Protruding-mouth, RNA in situ) PMID:30755616; (Larval:Day 4, RNA in situ) PMID:30755616
- rpl37: (Hatching:Long-pec, RNA in situ) PMID:23697888
- cd4-2.1: (Adult, RT-PCR) PMID:26083432
- itgb1b.1: (Adult, RT-PCR) PMID:16787535
- tpte: (Adult, RT-PCR) PMID:36088390
- kcnh1b: (Adult, RT-PCR) PMID:22927438
- myo5aa: (Larval:Day 4, RT-PCR) PMID:27497746
- npl: (Larval:Protruding-mouth, RNA in situ) PMID:30568043; (Hatching:Long-pec, RNA in situ) PMID:30568043; 1 more
- gtf3aa: (Larval:Day 5, RT-PCR) PMID:41783558
- ucp2: (Adult, RT-PCR) PMID:21464954
- prkg1a: (Adult, RT-PCR) PMID:30269816
- capn3b: (Larval:Day 4, RNA in situ) PMID:23357851; (Hatching:Long-pec, RNA in situ) PMID:23357851
- igfbp7: (Adult, RT-PCR) PMID:19542015
- nfkbiab: (Larval:Day 5, RNA in situ) PMID:41709118
- slc2a8: (Adult, RT-PCR) PMID:19458281
- lgr4: (Larval:Protruding-mouth, RNA in situ) PMID:21570488; (Hatching:Long-pec, RNA in situ) PMID:21570488; 1 more
- gsto2: (Adult, RT-PCR) PMID:25461745; (Adult, mass spec) PMID:29361160
- mrap2b: (Adult, RT-PCR) PMID:20138960
- pdlim2: (Larval:Day 4, RNA in situ) PMID:17045553
- rcor1: (Larval:Protruding-mouth, RNA in situ) PMID:20850014
- pglyrp6 (peptidoglycan recognition protein 6): (Adult, RNA in situ) PMID:17892854; (Adult, RT-PCR) PMID:39888929; 2 more
- dld: (Larval:Day 5, western) PMID:23353550
- c3a.6 (complement C3a, tandem duplicate 6): (Adult, RT-PCR) PMID:24926798
- pdia3: (Adult, RT-PCR) PMID:26227973
- kras: (Adult, RT-PCR) PMID:18682746
- rpl18a: (Hatching:Long-pec, RNA in situ) PMID:23697888
- nras: (Adult, RT-PCR) PMID:18682746
- agr2: (Larval:Day 4, RNA in situ) PMID:27222589; (Larval:Day 4, RNA in situ) PMID:19253392; 3 more
- stat3: (Adult, RT-PCR)
- pth3r: (Adult, RT-PCR) PMID:25872007
- nkl.4: (Adult, RT-PCR) PMID:25813149
- il12ba: (Adult, RT-PCR) PMID:28479399
- bsg: (Larval:Day 5, RNA in situ) PMID:21729873
- il17a/f1: (Adult, RNA in situ) PMID:16677828
- ugt5b2: (Adult, RT-PCR) PMID:24728488
- gsta.2: (Adult, RT-PCR) PMID:25461745; (Adult, mass spec) PMID:29361160
- myh11a: (Larval:Day 6, western) PMID:22316291; (Larval:Day 5, RT-PCR) PMID:22316291; 1 more
- slc2a1l: (Adult, RT-PCR) PMID:19458281
- fat1a: (Hatching:Long-pec, RNA in situ) PMID:15749076
- hif1ab: (Larval:Day 5, RNA in situ) PMID:25000307; (Larval:Day 6, RNA in situ) PMID:16997637; 8 more
- slco3a1b: (Adult, RT-PCR) PMID:19931635
- dnmt3bb.1: (Larval:Protruding-mouth, RNA in situ) PMID:24509247; (Hatching:Long-pec, RNA in situ) PMID:24509247
- fabp4a: (Adult, RT-PCR) PMID:17480210; (Adult, RT-PCR) PMID:22520026
- tet2: (Adult, RT-PCR) PMID:24396069
- tjp1b: (Larval:Day 4, RNA in situ) PMID:17632043
- pth2ra: (Adult, RT-PCR) PMID:25872007
- pomt1: (Adult, RT-PCR) PMID:20466645
- tcn2: (Larval:Day 5, RNA in situ) PMID:30237171
- dgat2: (Juvenile:Days 45-89, RT-PCR) PMID:31950220; (Larval:Day 6, RNA in situ) PMID:39510175
- iars1: (Larval:Protruding-mouth, RNA in situ) PMID:34872004
- adgrg10: (Adult, RT-PCR) PMID:25715737
- ccndbp1: (Juvenile:Days 30-44, western) PMID:26107180
- tp53bp2b (tumor protein p53 binding protein, 2b): (Adult, RT-PCR) PMID:24362258
- tmem216: (Larval:Protruding-mouth, RNA in situ) PMID:32687549
- ptgir: (Adult, RT-PCR) PMID:23770421
- ripk1l: (Adult, RT-PCR) PMID:35981661
- adgrg4a: (Adult, RT-PCR) PMID:25715737
- cyp3c1: (Adult, RT-PCR) PMID:25073111; (Adult, RT-PCR) PMID:16414346
- myo5c: (Larval:Day 4, RT-PCR) PMID:27497746
- ugt5a5: (Adult, RT-PCR) PMID:24728488
- c3a.1 (complement C3a, tandem duplicate 1): (Adult, RT-PCR) PMID:38927252; (Adult, RT-PCR) PMID:24926798
- clcn6: (Adult, RT-PCR) PMID:26327813
- ace: (Larval:Day 4, RNA in situ) PMID:38891786; (Larval:Day 5, RNA in situ) PMID:38891786; 2 more
- klf8 (KLF transcription factor 8): (Hatching:Long-pec, RNA in situ) PMID:25528982; (Larval:Protruding-mouth, RNA in situ) PMID:25528982
- dennd3a: (Larval:Protruding-mouth, RNA in situ) PMID:28274275; (Hatching:Long-pec, RNA in situ) PMID:28274275; 1 more
- kdm1a (lysine demethylase 1a): (Larval:Protruding-mouth, RNA in situ) PMID:20850014
- ikzf5: (Larval:Days 7-13, RNA in situ) PMID:23499657
- c6.1: (Adult, RT-PCR) PMID:38927252
- gpr84: (Larval:Protruding-mouth, RNA in situ) PMID:24704214; (Adult, RT-PCR) PMID:24704214
- trpv1: (Adult, RT-PCR) PMID:23943873
- mhc1zba: (Adult, RT-PCR) PMID:24287892
- rpl4: (Hatching:Long-pec, RNA in situ) PMID:23697888
- pcbp4: (Larval:Day 4, RNA in situ) PMID:32007595; (Larval:Protruding-mouth, RNA in situ) PMID:32007595; 1 more
- cbx8a (chromobox 8a): (Adult, RT-PCR) PMID:32230868
- panx3: (Adult, RT-PCR) PMID:22922822
- pcsk2: (Adult, RT-PCR) PMID:24178295
- tnfsf14a (TNF superfamily member 14a): (Adult, RT-PCR) PMID:23041296
- slc10a2: (Larval:Day 4, RT-PCR) PMID:20925120
- rela: (Adult, RT-PCR); (Adult, RNA in situ) PMID:31386694
- mcoln1a (mucolipin TRP cation channel 1a): (Adult, RT-PCR) PMID:23585356
- pdgfra: (Larval:Protruding-mouth, RNA in situ) PMID:37452633; (Larval:Day 6, RNA in situ) PMID:37452633
- phc2a: (Larval:Protruding-mouth, RNA in situ) PMID:29985950; (Hatching:Long-pec, RNA in situ) PMID:29985950
- negaly6: (Adult, RT-PCR) PMID:25586305
- myd88: (Larval:Day 5, RNA in situ) PMID:30291253; (Adult, RT-PCR) PMID:39742930
- tacr3a: (Adult, RT-PCR) PMID:22580006
- rfc5: (Hatching:Long-pec, RNA in situ) PMID:39368701
- mgst1.1: (Adult, RT-PCR) PMID:25461745
- gnrhr1: (Adult, RT-PCR) PMID:21669817
- rars1: (Hatching:Long-pec, RNA in situ) PMID:34872004; (Larval:Protruding-mouth, RNA in situ) PMID:34872004
- ly97.3: (Hatching:Pec-fin, RNA in situ) PMID:27071517; (Larval:Day 4, RNA in situ) PMID:27071517; 2 more
- col6a2: (Adult, RT-PCR) PMID:31882701
- ago4: (Adult, RT-PCR) PMID:21556854
- s1pr1: (Adult, RT-PCR) PMID:23229546
- plin3: (Larval:Day 6, RNA in situ) PMID:34387191
- dab1b: (Adult, RT-PCR) PMID:19931637
- slc8a1b (solute carrier family 8 member 1b): (Adult, RT-PCR) PMID:17915033
- cd2: (Adult, RT-PCR) PMID:29904386
- vtg3: (Adult, RT-PCR) PMID:22205629
- ftr82: (Adult, RT-PCR) PMID:28461211
- ifit15: (Adult, RT-PCR) PMID:24950240
- rpgrb: (Adult, RT-PCR) PMID:19955120; (Adult, RT-PCR) PMID:26431479
- ptgfr: (Adult, RT-PCR) PMID:22617193
- tars2: (Larval:Day 5, RNA in situ) PMID:37454282
- fabp1b.2: (Adult, RT-PCR) PMID:19953126
- ppp1cb (protein phosphatase 1, catalytic subunit, beta isozyme): (Adult, RT-PCR) PMID:22205629
- wars1: (Hatching:Long-pec, RNA in situ) PMID:34872004; (Larval:Protruding-mouth, RNA in situ) PMID:34872004
- cfl1: (Adult, RT-PCR) PMID:20565988; (Adult, RT-PCR) PMID:34601007
- gsdmeb: (Adult, RT-PCR) PMID:31852739
- prom1a: (Adult, RT-PCR) PMID:20503380
- sox4b: (Hatching:Long-pec, RNA in situ) PMID:23352790
- rsad2: (Adult, RT-PCR) PMID:36309322
- selenbp1: (Adult, RT-PCR) PMID:29738878
- stub1: (Adult, RT-PCR) PMID:34630034
- c3a.5: (Adult, RT-PCR) PMID:24926798
- ugt5a3: (Adult, RT-PCR) PMID:24728488
- ugt1a7 (UDP glucuronosyltransferase 1 family, polypeptide A7): (Adult, RT-PCR) PMID:24728488
- sqstm1: (Larval:Days 7-13, immunohistochemistry) PMID:28779098
- st6gal2a: (Adult, RT-PCR) PMID:30405127; (Adult, RT-PCR) PMID:20855889
- becn1: (Larval:Days 7-13, immunohistochemistry) PMID:28779098; (Hatching:Long-pec, RNA in situ) PMID:31823348
- muc5.1: (Adult, RT-PCR) PMID:28479399
- calcr: (Adult, RT-PCR) PMID:21542008
- add3b: (Larval:Protruding-mouth, RNA in situ) PMID:27526058
- rbp5: (Adult, RT-PCR) PMID:23632098
- cahz: (Adult, RT-PCR) PMID:18322140
- unc93b1: (Adult, RT-PCR) PMID:24282308
- asb11: (Adult, RT-PCR) PMID:22512762
- foxp3a: (Adult, RT-PCR)
- eif3ha: (Adult, RT-PCR) PMID:20503360
- stim1b: (Adult, RT-PCR) PMID:30889933
- ago2: (Adult, RT-PCR) PMID:21556854
- kif5ba: (Adult, RT-PCR) PMID:23684767
- bco2l: (Adult, RT-PCR) PMID:22205629
- prkg3: (Adult, RT-PCR) PMID:30269816
- polr3b: (Larval:Protruding-mouth, RNA in situ) PMID:18044988; (Hatching:Long-pec, RNA in situ) PMID:18044988
- cdk10: (Adult, RT-PCR) PMID:23902762
- mttp: (Adult, RT-PCR) PMID:15614773; (Adult, RT-PCR) PMID:36075325; 2 more
- pyyb: (Larval:Protruding-mouth, RNA in situ) PMID:32867764
- ugt2b3: (Adult, RT-PCR) PMID:24728488
- adgrg1: (Adult, RT-PCR) PMID:25715737
- kctd10: (Adult, RT-PCR) PMID:24705121; (Larval:Protruding-mouth, RNA in situ) PMID:24705121; 2 more
- slco2a1: (Adult, RT-PCR) PMID:19931635
- acta2: (Larval:Protruding-mouth, RNA in situ) PMID:17474123; (Larval:Protruding-mouth, RNA in situ) PMID:18436202; 4 more
- lmo7a (LIM domain 7a): (Larval:Day 4, RNA in situ) PMID:19035355
- scarb1: (Juvenile:Days 45-89, RT-PCR) PMID:31950220
- cfhl4: (Adult, RT-PCR) PMID:20668901
- mmp2: (Adult, RT-PCR) PMID:31983425
- tbxa2r: (Adult, RT-PCR) PMID:23892039
- oxtrb: (Adult, RT-PCR) PMID:21104292
- muc2.2: (Juvenile:Days 30-44, RT-PCR) PMID:30590163; (Juvenile:Days 45-89, RT-PCR) PMID:30590163
- bzw1b: (Adult, RT-PCR) PMID:26227973
- nkl.3: (Adult, RT-PCR) PMID:25813149
- il15l: (Adult, RNA in situ) PMID:16919968; (Adult, RT-PCR) PMID:16919968
- iqgap2: (Hatching:Long-pec, RNA in situ) PMID:26286209; (Larval:Day 5, RNA in situ) PMID:26286209
- pygb: (Adult, RT-PCR) PMID:20138234
- cd248b: (Adult, RT-PCR) PMID:40097701
- adgre5a: (Adult, RT-PCR) PMID:25715737
- npy2rl: (Adult, RT-PCR) PMID:21855645
- nup62l: (Larval:Day 4, RNA in situ) PMID:25605329; (Larval:Protruding-mouth, RNA in situ) PMID:25605329
- ptger4c: (Adult, RT-PCR) PMID:23770421
- cyp3c4 (cytochrome P450, family 3, subfamily C, polypeptide 4): (Adult, RT-PCR) PMID:25073111
- hamp: (Hatching:Long-pec, RNA in situ) PMID:21283739; (Juvenile:Days 30-44, RT-PCR) PMID:30590163; 1 more
- gsta.1: (Pharyngula:High-pec, expression assay); (Adult, mass spec) PMID:29361160; 3 more
- ugt1a2: (Adult, RT-PCR) PMID:24728488
- slc47a1: (Adult, RT-PCR) PMID:27357367
- aqp10a: (Adult, RT-PCR) PMID:19939263
- ggh: (Juvenile:Days 30-44, RT-PCR) PMID:38324257
- gjb8: (Juvenile:Days 45-89, RT-PCR) PMID:24811980
- cd40lg: (Adult, western) PMID:19494299
- ins: (Adult, RT-PCR) PMID:21998168
- ghra (growth hormone receptor a): (Adult, RT-PCR) PMID:20230916
- mov10b.2: (Adult, RT-PCR) PMID:35886872
- ftr84: (Adult, RT-PCR) PMID:28461211
- slc22a13b: (Adult, RT-PCR) PMID:27519738
- st6galnac: (Adult, RT-PCR) PMID:30405127
- tlr2: (Adult, RT-PCR) PMID:36075325
- ptp4a3a: (Larval:Protruding-mouth, RNA in situ) PMID:26846972; (Larval:Day 4, RNA in situ) PMID:26846972
- iqgap3: (Larval:Day 5, RNA in situ) PMID:26286209
- ctsl.1: (Adult, RT-PCR) PMID:17027199; (Adult, RT-PCR) PMID:20565988
- hes4: (Larval:Day 5, RT-PCR) PMID:35840681
- zgc:100846: (Adult, RT-PCR) PMID:23720273
- traf6: (Adult, RT-PCR) PMID:39742930
- trim3a: (Adult, RT-PCR) PMID:22300786
- uhrf1: (Adult, RT-PCR) PMID:17242348; (Hatching:Long-pec, RNA in situ) PMID:17242348; 2 more
- st3gal3a: (Adult, RT-PCR) PMID:30405127
- socs9: (Larval:Day 5, RNA in situ) PMID:39334830
- slc22a2: (Adult, RT-PCR) PMID:27519738
- st6galnac1.2: (Adult, RT-PCR) PMID:30405127
- oprl1: (Adult, RT-PCR) PMID:21247980
- igsf9ba: (Adult, RT-PCR) PMID:38927252
- s1pr2: (Adult, RT-PCR) PMID:23229546
- khdrbs1a: (Adult, RT-PCR) PMID:29354154
- orai2: (Adult, RT-PCR) PMID:30889933
- c5: (Adult, RT-PCR) PMID:38927252
- rln3b (relaxin 3b): (Adult, RT-PCR) PMID:19780785
- cdx1b: (Hatching:Long-pec, RNA in situ) PMID:18234726; (Larval:Protruding-mouth, RNA in situ) PMID:18234726
- st8sia4: (Adult, RT-PCR) PMID:30405127; (Adult, RT-PCR) PMID:18811928
- agtr1b: (Adult, RT-PCR) PMID:34880395
- calca: (Larval:Protruding-mouth, RNA in situ) PMID:32867764
- slc48a1a: (Adult, RT-PCR) PMID:30248094
- ddx41: (Adult, RT-PCR) PMID:29942316
- ca10a (carbonic anhydrase 10 (inactive)a): (Adult, RT-PCR) PMID:26218428
- vtg7: (Adult, RT-PCR) PMID:22205629; (Adult, expression assay) PMID:29882000
- fabp7a: (Adult, RT-PCR) PMID:24299108
- srebf1 (sterol regulatory element binding transcription factor 1): (Adult, RT-PCR) PMID:36075325

Further genes annotated to more specific terms (271):
ada, chia.1, bmp7b, desma, rnasel1, slc34a2a, atp5f1d, emc3, aqp1a.1, cyp2n13, bmp5, zgc:56622, dscamb, hsd3b7, cers2b, slc5a1, hoxb13a, tmsb1, rrp12, fgf10a, zgc:77748, bpnt1, pdzk1, sox9b, ghsra,
grna.1, cers1, nr5a5, cbr1l, coxfa4b, gig2q, slc6a4a, si:ch211-201h21.5, hspa4b, hadhaa, zrsr2, gig2k, gig2h, slc16a6a, prdm5, pck2, hey1, arf6a, ahr2, esd, ckmt1, ddx21, fgfr3, zgc:77938, haao,
fbl, cyp2p9, eps8l3b, crebbpa, hdlbpa, tjap1, got2b, tcf7, zgc:85777, oclna, cyp4v2a, aqp4, mst1, ada2b, srd5a2a, pgm1, nkx2.2a, amt, plagx, smim20, osgn1, arf6b, trpm4a, meis1a, mrpl4,
dhcr7, cers4b, ptf1a, cers5, dhrs13l1, fgfrl1b, gig2a, ces2b, ncoa1, comta, fermt1, glud1a, nr2f6b, bace2, casp9, abhd3, glsb, slc37a4a, myo1b, ep300a, cldn3c, rgs2, mmrn2a, gsr, linc-ntf4/5,
bmp2a, sult2st1, im:7158134, cldnb, fgf21, vipb, meltf, cyp2p10, hlx1, cers2a, kyat1, sb:eu1015, cluha, gig2i, itpk1a, cdkn2, pllp, osr2, ctsz, aldh3a2b, cers4a, adh5l, ndufb4, sb:cb1058, ckba,
ncoa4, nr2f2, gon4la, gnpda1, aqp7, hoxa13b, myl9a, bmp2b, chia.3, ndufb11, glud1b, cldn1, prmt1, mapk7, gig2j, col4a5, gig2n, gig2e, twf1b, kiss1ra, gca, etnppl, slc35b4, dpydb, fanca,
pgd, hdac3, npnta, slc6a4b, naa80, cse1l, ndufa2, fgfrl1a, vwf, gig2p, creld2, rdh1, raraa, atp6ap1b, shha, chpt1, mgat3a, echs1, cat, casp21, ep300b, mycb, amn, rorca, aqp11,
chs1, prox1a, foxp1b, si:zfos-932h1.3, pnp4b, casp2, faah2b, gpx1b, lrba, cdx1a, sox21a, nrg1, rnf128a, aqp10b, gpr39, phyh, arfip2b, thrab, opa3, stoml3b, hagh, faah2a, dpt, casp3a, casp17,
sar1b, utp4, nr1d1, llph, casp6a, rab7b, notch1a, nid2a, enpep, gig2o, casp10, ccne1, zgc:64106, cubn, cdo1, slc27a2b, sec61a1a, slc34a2b, slc18b1, scp2a, cpo, cers6, aldh9a1a.1, fbln2, atp5pd,
phb2b, ncor1, sult1st2, tcf7l1a, arpin, zgc:66484, serpinb1l3, vmp1, s100a10a, dab2, serpinb1, nipsnap3a, cyp8b1.1, pitpnaa, elp1, faah, gatd3, casp20, chchd10, ndrg1a, hsd11b1la, hspa4a, slc25a16, sh3gl1a, nr0b1,
tcnba, cyb5a, nr1h4, dscama, epas1a, cox4i1, lta4h, timm10, agr1, hoxc13a, uqcc2, col4a6, mthfd1b, olfm4.2, gig2l, im:7138809, nt5e, gig2d, mybbp1a, acad11, suclg1
